# Plasmacytoid dendritic cell(pDC), Tonsil

Organism: Mus musculus
Source: CellMarker 2.0
Tissue: Tonsil
Condition: normal

Marker genes (1):
- Il3ra (interleukin 3 receptor, alpha chain): reported as CD123; experiment (PMID 30692988)

Cell Ontology: CL:0000784
Papers: Maturing Human CD127+ CCR7+ PDL1+ Dendritic Cells Express AIRE in the Absence of Tissue Restricted Antigens. Frontiers in immunology 2019 (PMID 30692988)
